Organism: Homo sapiens
Source: Enrichr library Jensen DISEASES
Set type: genes associated with a disease
Resource: http://diseases.jensenlab.org/

Genes (79):
AMY1A AMY1B AMY1C ANK3 BDNF CACNA1C CFAP91 CHRM2 CLOCK COMT CORT CREB1 CRH CRHR1 CRP CYP2C19 CYP2D6 DAOA DCANP1 DEAF1 DISC1 DRD2 DRD4 EP300 FKBP5
FLVCR2 GATA3 GNB3 GOLPH3 GPR50 GRIA1 GRIA3 GRM2 GRM5 GRM7 HTR1A HTR1B HTR2A HTR2C HTR3A HTR5A HTR7 IL1B IL6 LHPP LINC00578 LINC01108 LIPA MAOA MIR1202
NPS NR1D1 NR3C1 NTRK2 OR4B1 P2RX7 PABPC4L PAPLN PCLO PDE1A PEX5L PIR POMC PPIG PRL RTN4 SCLY SLC6A2 SLC6A3 SLC6A4 TNF TPH1 TPH2 TRD-GTC9 TSNAX
WASF1 WASF2 ZNF641 ZNF710

Gene set: Major depressive disorder
